Organism: Rattus norvegicus
Source: Gene Ontology annotations
Aspect: biological process
Evidence codes: IBA biological aspect of ancestor; IEA electronic annotation; ISO sequence orthology; ISS sequence or structural similarity

Genes annotated directly (1):
- Rpe65 (retinoid isomerohydrolase RPE65): involved in, ISS; IBA; IEA; ISO

GO term: zeaxanthin biosynthetic process
The chemical reactions and pathways resulting in the formation of zeaxanthin.
Identifier: GO:1901827
Synonyms: zeaxanthin anabolism; zeaxanthin biosynthesis; zeaxanthin formation; zeaxanthin synthesis
Parent terms: is a xanthophyll biosynthetic process
